# primitive reflexes (palmomental, snout, glabellar)

Organism: Homo sapiens
Source: Harmonizome dataset HPO Gene-Disease Associations
Set type: phenotype
Association: gene-phenotype associations by mapping disease genes to disease phenotypes
Measurement: association by data aggregation

Genes (9):
DNMT1 DPM2 MAPT PIEZO2 PSEN1 SPG21 ST3GAL3 TREM2 TYROBP

Link: http://compbio.charite.de/hpoweb/showterm?id=HP:0002476
